Organism: Homo sapiens
Source: Enrichr library CCLE Proteomics 2020
Set type: proteins with high abundance in a cell line or tissue by mass spectrometry
Resource: https://portals.broadinstitute.org/ccle

Genes (850):
ADA, OTUD7A, TMEM109, MID1IP1, RCAN1, CALML3, CENPW, PLK1, GYG1, LRRC58, SPN, ZNF580, DERL2, BCOR, DNAH11, SLC7A6OS, LIN52, RNF123, SLC4A8, HBA1, RSAD2, DDX59, CDK1, RELB, CDC25B,
PAPSS1, MAGEA2, CLIC6, SLC25A42, PRCC, PARP1, NEMP1, NCAM1, CHST10, AIRIM, CDCA3, PGP, SRGAP2, IVNS1ABP, ZFP36, PELI1, SAMD8, PTPN7, RBM8A, NFKB1, EXOC3L4, FLI1, PTPN6, GAB1, ATG4A,
GON4L, P2RX4, PSD4, AKNA, CEP85L, STIM1, VRK3, PRKACG, FLII, HNRNPDL, BORCS6, TRAM1, FAM167A, MDH1, PLA2G2A, EDRF1, EDEM3, SLC10A7, MLLT3, POLR2I, HBS1L, AFG2A, ZGPAT, HEMK2, SMOX,
LONP2, JSRP1, PABPC4, ETFDH, DPF3, CELF2, CORO7, CBFB, CHAC1, LIX1L, PTPRG, LENG1, AFG2B, EZHIP, CYTH1, UAP1, CPN1, DDX25, F9, NDUFAF4, BANF1, GUCY2C, ATF3, VCF1, UBR7,
AARS1, ZNF76, CTU2, TES, KAT2B, FAAP24, FAM9C, KIAA0232, RIOK3, GATD1, KLF13, CEP57, ZBP1, DCP1B, CD180, JAKMIP1, CDKN2B, MBD6, B4GALT3, NUDT16, TSPAN7, CFLAR, ST8SIA4, MLX, NLRC5,
RRAGD, ERP44, SCARB2, ARHGAP39, CIAO1, CEP350, CYREN, UBE2H, TRIM6-TRIM34, GTSE1, ZC3H11A, RANGRF, RHOJ, IGLL5, MPC2, HMMR, CISD2, UNC13B, HIRIP3, N4BP1, SCG3, SLC1A4, BAK1, WWC2, IGLC2,
YY1, CASP6, IKZF3, PM20D2, SLC39A10, PAGR1, SRSF10, RWDD4, COMMD3-BMI1, VPS26C, SVEP1, TMOD2, GSPT1, KLF12, TCEAL4, SELENOT, GAL3ST2, MSRB2, DHPS, NFATC2IP, THAP1, RMI2, CHAC2, TENT5C, FMNL1,
RAPGEF2, DESI1, RABIF, CKM, SPCS3, CDV3, MATK, BCL9, COMMD3, INPP4A, NIT1, SLC1A5, EAF2, UBE2J1, ASB8, PTPN22, FLAD1, MICOS10, DGKD, ORC2, DGKH, KLHL15, NUTF2, MCM10, RABGAP1L,
UCHL5, TP53BP2, CALM2, HDAC6, CSTF2T, CHML, DCTN5, PDK1, PLD4, SLAIN1, RASA2, EIF6, HEMGN, ZNF600, GGACT, ANP32E, KIF27, ZNF595, OXLD1, TACC3, NPLOC4, PCYT2, PDCD5, FLYWCH2, ADO,
NCKAP5, MYBL2, PRR15, MZB1, WDR83, RING1, OPTN, HPDL, MAP4K1, NSD2, SEC13, ZNF587B, PYROXD1, YY1AP1, LILRB4, GFRA2, DISC1, GLDC, TRMT44, ITGAL, MDC1, ZCCHC24, ATP5F1B, GAS2, IRF4,
CTSC, MINPP1, RASSF7, ERN1, TRPT1, SF3B2, POLR3GL, STBD1, EAF1, CAMKK2, ZNF407, MAD2L1BP, IL32, PPM1B, RFESD, RNF34, PARD3, NEUROD1, SLC47A1, KDM4C, SSU72, GRIP1, CHURC1-FNTB, CSNK2B, HSPA14,
ZGRF1, HMGB3, TTN, ITGB7, CDCA5, FHIT, CCNY, FBXO46, CACYBP, SERPINF2, OVCA2, GUCY1B1, SCAND1, PAF1, SH2B2, NFKBIB, PRKD2, TET1, CIB1, E2F8, SLC25A26, SMAD1, ANKRD12, SESN1, CHRNE,
SDHA, TRAF6, PMVK, ARHGDIA, TCN2, ZKSCAN3, TNNC2, TRPM2, MGAT3, PDE3B, BMF, MYLK, CDC42, PSMC1, HOMER3, UPRT, METAP1, RASSF5, MKNK2, SMG7, C4BPA, ENOPH1, UBE2M, ZC3H12A, NOG,
SUPT4H1, CYTIP, S100PBP, UBQLN3, GATA4, G3BP2, GMFG, MAP4, TUT1, UCK1, STRBP, SPTB, RAC2, OGFOD2, SBNO2, GABPB2, ZBTB38, F13A1, GALM, LRFN3, CASP8, UNC13A, PRPF18, NEK2, NOAZFP,
STARD5, UFC1, NDEL1, SNAP47, CPEB3, HIVEP2, RTF2, INHBE, CCDC9, DPH6, IL4I1, SCLT1, ZBED5, ANKRD18B, CTHRC1, OBSCN, DDIT4, ASF1A, CREG1, MCC, CASP1, STX11, SESN3, MAGEA6, USP38,
TOX2, GPRIN3, GMPPA, LSM3, FAM20C, MRPL52, SECISBP2, NAXE, NUDT22, ENSA, PRPSAP2, PIP5K1C, COMTD1, MAGEA3, C1orf21, APRT, FKBP11, SAP30, PYCR2, HPD, KBTBD8, ZC3H4, SERPIND1, UFD1, FUBP1,
IGFLR1, HP, WWC3, BAG1, KHDRBS2, TBC1D14, DBF4, ALDH1L2, SF3B4, CRTC2, ABCA13, NME1, APBB1IP, MAGEC1, MDFIC, ST3GAL5, HDAC5, PLEKHO2, CASP9, TP73, PBK, PABIR1, CHRDL2, IFNAR2, NNT,
WNK4, SPHK2, FUT1, DEPTOR, BNIP3L, TXNDC5, GUK1, APOO, DUSP12, LARP4B, CBX4, SNRK, MAST3, BRIP1, NACC2, RNF216, SLC38A5, TDRKH, KLF3, CTAG1A, CYB5R1, WDR37, TRIM72, HNRNPA2B1, DPP10,
WDR1, CTTNBP2, COLEC11, PRADC1, RAB9B, METTL18, NAIP, EIF2AK3, ZCCHC8, RAVER2, ACTMAP, CDAN1, PLA2G4A, ISCA2, NHERF1, DBI, ASXL3, GRSF1, SRSF1, RAB30, FH, WHRN, PHRF1, ANG, ANKRD16,
MAN1A1, PPP1R2, HELB, TBL1X, UBQLN2, TRAPPC1, NUF2, STIP1, TMEM63A, PPOX, RCSD1, VCPKMT, TPM3, HECW1, NDUFAF3, JCHAIN, SULT1E1, PLXDC2, LSM4, ATP7A, SPRYD3, ZNF830, SULT1B1, ARMCX5, MAD2L1,
SNX29P2, DAZAP1, UROS, KLC1, NCSTN, MINDY1, SUB1, EIF1AD, TOB2, RAD9A, CXCR4, PPIA, IPPK, IFI27L2, SNX18, PHLPP2, SDHB, ESRRB, PRR14, FTL, NUDT11, ZNF296, NUBP2, NFIL3, RASEF,
PALM2AKAP2, PSMC4, QPRT, GPATCH11, SNAPIN, MED19, ARSG, ZDHHC5, P4HB, SCUBE2, ZNRD2, RYBP, SRGN, CFAP410, CELSR3, URM1, STAU2, BIN2, OGN, LIN54, KIFC1, TRMT112, COPS8, TXNDC11, ZFTA,
LIN37, UVSSA, ZNF433, PYROXD2, LIME1, TDRD3, ANKRD39, GLCCI1, CELF4, SLC25A20, DUSP28, SLAMF6, ERG, SESN2, MZT1, SPCS2, CPAP, NOX1, SMG5, CIAO3, TMEM260, HNRNPD, TEC, SELP, TAGLN2,
FOXO3, NEO1, CARD14, HYLS1, INVS, EIF1, CTSE, PLEKHG5, CINP, E2F7, MAGEA1, ICAM3, ERC1, MAP3K1, SIVA1, BLOC1S1, RFX5, BORCS7, TIPRL, MPHOSPH9, LENG9, ARHGEF2, CASP10, DDX17, E2F2,
BIRC5, MBNL1, GTSF1, SERF2, APOA1, PDSS1, SEPHS1, MEF2C, BHMT, ATP5F1D, SENP8, ITGA4, TNFAIP3, EMC10, SEC31A, APOM, ENO3, PRDM1, UBQLN4, SCNM1, GSPT2, UNC13C, PITPNC1, TRDMT1, SLC37A4,
BECN1, SLAMF7, RHOH, SKIC8, GREB1L, ATG2B, CTAG2, NKIRAS1, GRWD1, FAM117A, KIF21B, ATP5IF1, INSR, EMC8, SPRTN, EVI5L, OTUD7B, ARHGAP45, VAV1, OXCT1, EDAR, POU2AF1, NAALAD2, TET2, GYS1,
EYA1, ARHGEF12, DUSP23, MSTO1, XPNPEP1, FZD8, DCPS, NUDT5, RUNX3, FGF13, LYPLA2, DDX24, COMP, PPP1R15B, SECISBP2L, YOD1, OLFM1, REG4, NECAP2, EPOP, DPF1, CDC42SE1, KATNIP, IQGAP2, ZMYM5,
DOK2, CBX3, MR1, CLTA, ATPAF2, CNST, DLG3, PAK1, MMP3, DOCK4, BOLA1, CKAP2L, NIPA2, IRAK4, TRIML2, UBE2D2, MPPED2, PARD6A, AGA, HSPA13, SEMA4A, F2, EMP3, PRUNE1, PAK3,
UBE2E1, NBEAL1, IGFBPL1, CDNF, HERPUD1, SRSF7, CD48, TBX1, RASAL3, KIF18A, GAREM1, RAD1, ALKBH7, GRK6, KLHL12, PRICKLE3, SELENOK, BBS7, PPP2R2B, RNF141, DNM3, CADPS2, CHN2, IRGQ, RAD23A,
ALKBH5, SDHAF2, RUFY3, HMCES, APOC3, DNAJC1, SPSB2, EHBP1L1, DONSON, DIP2C, CD53, SH3BP5L, C21orf91, DENND4B, NDC80, HMGB2, CDKN2D, CCSAP, BMP7, TSTD1, ASF1B, SVIP, UBE2S, TOMM40L, NXT2,
ANKRD13B, HDGF, GFAP, TSEN15, HAL, TXNL1, CKS2, RNF40, EID1, CKAP2, RBM4B, BCL2, HMGN4, ZBED8, INCENP, GPX3, IMMP2L, F10, AGK, CIAO2A, C9, PPM1E, IRAK1, JTB, TBC1D25,
SPRR2D, ZNF776, PSMC3IP, INPPL1, EIF4EBP2, ANXA10, PTK2B, TANGO2, SERGEF, CARD16, HMGN5, VWA3B, CLPTM1L, ARHGAP10, GSKIP, THNSL1, RNPEPL1, IRF2BPL, GPR108, AFMID, DESI2, MPC1, MACIR, SEPTIN6, LPL,
UBXN2B, IGF2, HAGH, AGT, MTF1, TTC21A, PI4KB, GPN2, CD59, ALDH9A1, PSMD4, EIF4EBP1, PTGES3, STK33, RAD51D, BUB1, LIMD1, RBP2, MEF2D, ARHGAP30, CNDP2, MCL1, CLIC1, TMX2, CD2BP2,
HOOK3, PRDX5, UBE2Q1, PPP2CA, RBM48, SUV39H2, VMAC, PLCL2, CASP3, SLC25A52, RAD51, LSM5, EIF1AX, ATP8B2, NAP1L4, RNF43, PGK1, RYR1, N4BP2L1, LDLRAP1, ACO2, SHANK2, MLH3, KIF26B, SIRT2

Set: OPM2 HAEMATOPOIETIC AND LYMPHOID TISSUE TenPx26
